mating-type a-factor pheromone receptor activity
Saccharomyces cerevisiae S288C, Gene Ontology annotations

Combining with the mating-type a-factor pheromone to initiate a change in cell activity.

Identifier: GO:0004933
Parent terms: is a mating-type factor pheromone receptor activity; is a peptide pheromone receptor activity
Aspect: molecular function
Evidence codes: IMP mutant phenotype

Genes annotated directly (1):
- STE3 (Ste3p): enables, IMP PMID:3006051
